Organism: Macaca mulatta
Source: Gene Ontology annotations
Aspect: molecular function
Evidence codes: IEA electronic annotation

Genes annotated directly (1):
- PDZD8 (PDZ domain containing 8): enables, IEA

Further genes annotated to more specific terms (5):
- RETREG1 (reticulophagy regulator 1)
- RETREG3 (reticulophagy regulator family member 3)
- VAPA (VAMP associated protein A)
- ZFYVE27 (zinc finger FYVE-type containing 27)
- RETREG2 (reticulophagy regulator family member 2)

GO term: endoplasmic reticulum-organelle membrane tether activity
The binding activity of a molecule that brings together two membranes, either via membrane lipid binding or by interacting with a membrane protein, to establish or maintain membrane contact sites and mediate organelle exchange and communication.
Identifier: GO:0170009
Parent terms: is a membrane-membrane adaptor activity
Child terms with annotated genes: mitochondrion-endoplasmic reticulum membrane tether activity (1); endoplasmic reticulum-autophagosome adaptor activity (3); endoplasmic reticulum-endosome tether activity (3)
